Relations of Homo sapiens SULT1C2 in curated interaction databases, through Pathway Commons

SULT1C2 interacts with ACD (IntAct/BioGRID) [PMID 21044950]; HLTF (IntAct/BioGRID) [PMID 21988832]; HNF4A (BIND) [PMID 14988562]; OTULIN (BioGRID) [PMID 33961781]; POLL (IntAct/BioGRID) [PMID 26186194, 28514442, 33961781]; POT1 (IntAct/BioGRID) [PMID 21044950]; PRNP (BioGRID) [PMID 36543142]; RASGRP3 (IntAct/BioGRID) [PMID 21988832]; SLC25A6 (BioGRID) [PMID 33961781]; SPDL1 (BioGRID) [PMID 30258100]; SULT1A1 (IntAct/BioGRID) [PMID 26186194, 28514442, 33961781]; SULT1A2 (BioGRID) [PMID 33961781]; SULT1A3 (IntAct/BioGRID) [PMID 28514442, 33961781]; SULT1A4 (IntAct/BioGRID) [PMID 28514442, 33961781]; SULT1C4 (IntAct/BioGRID) [PMID 26186194, 28514442, 33961781]; SULT2B1 (BioGRID) [PMID 33961781]; SULT4A1 (BioGRID) [PMID 33961781]; TERF1 (IntAct/BioGRID) [PMID 21044950]; TINF2 (IntAct/BioGRID) [PMID 21044950].